Disease: poor metabolism of thiopurines
Species: Homo sapiens
Database: Rat Genome Database disease ontology annotations
Description: An inherited metabolic disease that is characterized by significantly reduced activity of an enzyme that helps the body process drugs called thiopurines.
Identifier: DOID:0080172
Synonyms: 6 alpha mercaptopurine sensitivity; thiopurine methyltransferase deficiency; thiopurine S-methyltransferase deficiency; TPMTD; TPMT deficiency
Parent terms: is a autosomal recessive disease; is a drug allergy; is a purine-pyrimidine metabolic disorder; is a inherited metabolic disorder
Child terms with annotated genes: poor metabolism of thiopurines 2 (1); poor metabolism of thiopurines 1 (1)
Evidence codes: EXP inferred from experiment; ISS sequence or structural similarity

Genes annotated directly (1):
- TPMT (thiopurine S-methyltransferase): EXP from CTD; ISS from MouseDO

Further genes annotated to more specific terms (1):
NUDT15
